GO term: response to vitamin K
Species: Sus scrofa
Database: Gene Ontology annotations
Description: Any process that results in a change in state or activity of a cell or an organism (in terms of movement, secretion, enzyme production, gene expression, etc.) as a result of a vitamin K stimulus.
Identifier: GO:0032571
Parent terms: is a response to vitamin; is a response to ketone
Child terms with annotated genes: cellular response to vitamin K (2)
Aspect: biological process
Evidence codes: IEA electronic annotation

Genes annotated directly (1):
- BGLAP (bone gamma-carboxyglutamate protein): involved in, IEA

Further genes annotated to more specific terms (2):
- GAS6 (growth arrest specific 6)
- POSTN (periostin)
